Organism: Homo sapiens
Source: miEAA, miRWalk Pathways mature

microRNAs (5):
hsa-miR-335-5p, hsa-miR-98-5p, hsa-miR-124-3p, hsa-miR-34a-5p, hsa-let-7b-5p

microRNA set: P05916 Opioid prodynorphin pathway
